Organism: Homo sapiens
Source: miEAA, GO Annotations indirect mature

microRNAs (29):
hsa-miR-137-3p hsa-miR-140-3p hsa-miR-1468-3p hsa-miR-149-5p hsa-miR-20a-5p hsa-miR-2467-3p hsa-miR-25-3p hsa-miR-26b-5p hsa-miR-32-5p hsa-miR-363-3p hsa-miR-367-3p hsa-miR-377-3p hsa-miR-381-3p hsa-miR-4257 hsa-miR-4768-3p hsa-miR-487a-3p hsa-miR-505-3p hsa-miR-518a-5p hsa-miR-527 hsa-miR-539-3p hsa-miR-548aj-5p hsa-miR-548aw hsa-miR-548f-5p hsa-miR-548g-5p hsa-miR-548x-5p
hsa-miR-665 hsa-miR-92a-3p hsa-miR-92b-3p hsa-miR-944

microRNA set: negative regulation of toll-like receptor 9 signaling pathway (GO:0034164)
